Organism: Homo sapiens
Source: PanglaoDB
Organ: Lungs
Germ layer: Mesoderm

Canonical markers (10):
DUSP4, SCGB3A1, MUC16, MUC20, GALNT5, GALNT6, SPDEF, MUC5B, MUC5AC, MUC4

Other markers (15):
- AGR2 (anterior gradient 2, protein disulphide isomerase family member)
- AQP5 (aquaporin 5)
- CEACAM1 (CEA cell adhesion molecule 1)
- DMBT1 (deleted in malignant brain tumors 1)
- FXYD3 (FXYD domain containing ion transport regulator 3)
- GGH (gamma-glutamyl hydrolase)
- GOLPH3 (golgi phosphoprotein 3)
- GP2 (glycoprotein 2)
- LIPF (lipase F, gastric type)
- LTF (lactotransferrin)
- MSLN (mesothelin)
- PIGR (polymeric immunoglobulin receptor)
- QSOX1 (quiescin sulfhydryl oxidase 1)
- SEC23B (SEC23 homolog B, COPII component)
- TFF2 (trefoil factor 2)

Cell type: Airway goblet cells
